# ID

Organism: Rattus norvegicus
Source: NetPath, Enrichment Map gene sets
Note: members projected from human orthologs

Genes (22):
- Atf3 (activating transcription factor 3)
- Cdk2 (cyclin dependent kinase 2)
- Elk1 (ETS transcription factor ELK1)
- Elk3 (ETS transcription factor ELK3)
- Elk4 (ETS transcription factor ELK4)
- Fhl2 (four and a half LIM domains 2)
- Hes1 (hes family bHLH transcription factor 1)
- Id3 (inhibitor of DNA binding 3)
- Map2k1 (mitogen activated protein kinase kinase 1)
- Map2k2 (mitogen activated protein kinase kinase 2)
- Mapk1 (mitogen activated protein kinase 1)
- Mapk3 (mitogen activated protein kinase 3)
- Myf5 (myogenic factor 5)
- Psmd4 (proteasome 26S subunit ubiquitin receptor, non-ATPase 4)
- Raf1 (Raf-1 proto-oncogene, serine/threonine kinase)
- Rb1 (RB transcriptional corepressor 1)
- Rbl1 (RB transcriptional corepressor like 1)
- Rbl2 (RB transcriptional corepressor like 2)
- Smad3 (SMAD family member 3)
- Smurf2 (SMAD specific E3 ubiquitin protein ligase 2)
- Tcf3 (transcription factor 3)
- Tcf7l2 (transcription factor 7 like 2)
